# hematologic cancer (part 2 of 2)

Organism: Homo sapiens
Source: Harmonizome dataset DISEASES Text-mining Gene-Disease Association Evidence Scores
Set type: disease
Association: gene-disease associations from automated text-mining of biomedical literature
Measurement: association by text-mining

An immune system cancer located_in the hematological system that is characterized by uncontrolled cellular proliferation in blood, bone marrow and lymph nodes. (Human Disease Ontology, DOID_2531)

Genes, continued:
RBP2 ZDHHC9 RASD1 GC SLC28A1 MIR27B MYH9 HOXC6 TRIM4 TAF4 SSX4 LUZP4 SSX4B NFYB DNAJB1 YEATS4 DSP GRAP2 KSR1 OSCP1 ABTB1 KCNH2 YAP1 PTGS1 JDP2
HOXB2 DDX3X IGSF6 CSNK2A1 ME3 RNF2 LPP RENBP NEU2 CCL3L1 UBASH3B IFNGR1 FOSL1 UCK2 ABCA2 NFIC NFYA CAMK2G MIR107 NMT1 HELLS MAGED2 PAX7 SIK1 PYGL
WNT10A SMG1 ETV5 ARF3 G0S2 EIF6 ZBTB48 CSNK1A1 FNDC3A IRF5 MIR130B MFGE8 PURA DSCAML1 CD2AP MZF1 MIR210 UBE2K AMT HAS1 RPS6KA1 MYH1 IGHV3-74 JPT1 TSG101
KNG1 SRPRA ADSL TIGAR PBXIP1 MGAT3 PCLAF BRWD1 AURKC FZD3 BTG4 PAXBP1 USP32 ZNF280A TEP1 LIF UBA1 ACOXL POLM GPC5 PCGF2 UBE2S USP9X GLUL TACC1
WWC2 DTX3 SMC3 HIPK1 GNGT1 CTSK ZNF331 CBLIF GTF2B TLR10 HSPG2 TRPM7 SOX2 HOXC5 RAD51AP1 NABP1 RNPEP PFKM GPHN CCL4L1 KLF1 GNPDA1 MANSC1 RNF167 MITF
DYNLT1 S100A8 USP20 IER5 NQO2 EIF4G1 DTX3L HHEX LBR MDH2 CENPU CLEC11A MSX1 BCAM DYNC1H1 BRIP1 MIR31 GNLY LTC4S MS4A7 C12orf42 LARP4B EIF1AD STK4 ADGRG7
ARHGAP25 MAP3K5 NME3 TNK1 ABI2 RAD51C CEACAM16 CXCL1 WSB2 CALCOCO2 PLA2G4A PDCD7 CREB3L4 HMGCS1 NEK2 IFI16 RPS19 DAD1 FAT1 TMBIM6 FAT4 GLO1 SMAD1 ROS1 EEF2
TP53AIP1 HSPB1 KLRF1 PSMB10 TOP1MT DUSP3 RUVBL1 NKAIN2 IFNAR2 ALDH1A2 HOXB9 DES CXXC4 HOXA3 MMP7 EPHA2 RTN4R ZNF436 ACOT13 HSPA6 CDC14A WAS IGHG4 PRDM2 MDH1
PAK5 IGBP1 GHR AKR1B1 NUPR1 WIPF2 EPHA3 SERPINB2 CCP110 TNFRSF21 INPP5A BCLAF1 TGFBR1 FPR1 ZSCAN1 TPI1 PDE7A KDM5A LGALS9 IGLV6-57 SIGLEC9 MRAP GALNT12 KRT5 TEF
IFT57 CRY2 RBL2 MYO1F CHMP7 IFT70B GPR61 CYRIA LCE1C TRBV23-1 BZW2 GPX7 IGHV3-64 GPATCH4 IGFL2 MEGF9 C1RL TIMD4 TNFAIP2 CAPRIN2 ZNF292 KLHL42 MBNL1 CHST9 PANX3
NKG7 CCL26 PNMA6A ENPP3 CCT6B PSMC1 C14orf93 ZBTB44 ZNF282 LILRA4 SSX5 FAIM PPP1R16B PLA2G4D TMEM209 DPH7 AKAP11 OCA2 RNF213 LRP12 USE1 DNAJC17 FOXP4 ZNF347 LTV1
JADE3 GNG11 PCDH9 ZC3HC1 ACP5 TUB LGTN TMEM260 ENC1 TRIO CCDC112 ELK3 FMO4 TMEM51 OCIAD1 RHOF SCAF4 TRIP13 NXPE2 SAMD9 PANX2 PKHD1L1 RNF217 ATG13 SLC26A4
PSME3IP1 ZNF577 OTUD7B SLFN12 MAGEA12 ZMAT4 DNM3 LYVE1 RCBTB2 SHOC2 HACD4 NKIRAS2 PSME2 LAMP3 MRPL50 MIP USP10 COPG2 CIT ORC4 PIK3IP1 SCAPER ADAM21 ZNF580 PSMD4
DEFA3 GARRE1 TFDP1 P4HA3 CLP1 KCNRG KPNA3 STX1B CD164 RBM12 CCDC50 SMARCAD1 WNT9A NDUFB1 IFNGR2 GIPC3 PSMD3 DSG3 AMOTL1 NXPE4 S100A5 SPOCK3 SBF1 COMMD3 MED10
DUX4L4 DUX4L9 BLTP2 FBXO11 RPP21 TSPAN33 FCRL2 YPEL5 PRG2 FCSK TNK2 CCDC28A CAB39L SIRPB1 MTX3 IGKJ1 IGKJ2 IGHV2-5 IGHV1-18 DOCK6 LMO3 LMO4 COL11A2P1 COL11A2 C6orf15
HMCES MIR183 PIF1 IGLJ3 GPR137B SALL3 IGKV3-11 IGHV3-48 AGPAT4 IGHV3-72 RAB11B WDR43 HACE1 CEP250 EZH1 SPIC REXO2 SOX30 HDGFL3 RAB1A RGS13 PCGF6 NSA2 STK24 EIF3G
CCDC110 ZNF195 MOB3A MYH14 CELSR1 NID2 MIR3187 GARS1 C11orf21 ST8SIA6 MOB3B SGPL1 NUAK1 STRBP PTPRT RPS25 SERPINI2 TMEM39B ASB13 HLA-DOA SULF2 CNOT6L PDCD11 WT1-AS TSGA10
ST8SIA1 DUSP5 NACA3P RNASET2 GPR34 PSTPIP2 CTRC ACP2 CARD6 NT5DC3 PCDHA2 MED26 KIFBP ATP1B2 GNGT2 KANK1 CAMK1 NPTXR PSMC5 RAB10 PPP1R15B CDO1 PSMC4 CD151 FBXW10
B4GALNT1 TNFSF18 RIN3 CCHCR1 RASA2 BTC CNTN3 ATL3 ZMYM4 SLC75A1 TOGARAM1 C1orf35 FASTKD4 DTX4 C20orf144 HNRNPH1 POLR3G KLRC4 FGFR4 PDPN SEL1L3 TUBGCP3 TRIM56 FOXN2 RPLP2
SETDB2 TMC1 PSMB7 MED31 CCN3 ANGPT4 TECTA TRIM39-RPP21 INTS3 NUDC FCRL6 RAI2 SPTSSB SOX12 TCFL5 CCNK UNC13B FSHB SCPEP1 BLACE MSH5 TSC22D1 IMPA1 CCDC68 PACSIN3
INSIG1 ZNF385B MORC4 GNG12 EFNA4 RABGGTB SYNJ2 ANKRD34B TRBV2 GBP5 ELOA REXO4 IGLC1 OGFOD1 KCNK15 KDSR GAGE12G LIMD2 DEFB126 IL22RA1 NIBAN3 HLA-DPA1 UBE3C ITPR2 CCL11
H2AC6 XCR1 ZKSCAN3 TAX1BP1 CCNB3 GPSM2 MIR26B MIRLET7E PPARGC1B JMJD6 DLEC1 RABEP1 NACA CHFR GLIPR1L2 GPX8 OSBPL3 IFNE MYO3A SMIM3 ACP1 ADGRA3 PLXNB1 SIPA1 MYADM
EMC10 GPAT2 GMCL1 AKR1A1 PKMYT1 CAND1 MYL12B TUG1 P3H4 PDYN DSG1 CDX1 CAND2 LEUTX KIAA1549L ZC3H15 TTC5 ZNF687 CLDN6 RPL8 E2F2 RGMB FOLR3 IPCEF1 GALNT11
GUCY1B2 MIA2 SRPX SON CLDN4 NRG3 CCDC34 CLPTM1L DOCK10 DUT HSP90AB1 POLR1B ZRSR2P1 HAUS1 TRMT5 SLC61A1 L3MBTL4 TUBGCP2 RESF1 HS2ST1 TP53I3 TBC1D24 IFI35 ZMYM6 PDCD10
RAB8B ENG PRKAG1 MVD WDHD1 PSORS1C2 CCPG1 ACTA1 ARHGAP27 ALAS2 REM1 ARHGAP23 SF3B4 SLC7A8 PRPF40B OARD1 QNG1 ARL8B GET1 CSPG5 ZNF19 ZFP1 MAGEA10 CGRRF1 PJVK
CIRBP PDE1B WRNIP1 N4BP2 GRAMD1B RAB5B FAM53B SND1 COL3A1 APC2 ATP6V1D DPH5 RAD23B ELF1 YJU2 UBA52 STRC STRCP1 TUBB2B GPT ZNF101 SUN2 RAB13 RAB3IL1 TTI1
SORCS3 ADGRL4 NNAT RPS3 ARHGAP12 NUBPL PACRG RNF6 ACIN1 TELO2 FCRL3 GAGE12F MCC CFAP20 PAFAH1B2 HERC1 TBXA2R ADCYAP1 SRSF11 RCBTB1 PTBP2 P4HA1 PRKAG3 TACC2 DMRT1
BKGD MXD4 JAM3 AKAP4 P3H2 IVNS1ABP ODF2 PHLPP1 COL1A2 AJAP1 DDX56 SELENOW UBP1 PIBF1 NEBL GLIPR1L1 USP47 KCNK12 ATP6V0A2 ATP8B4 NODAL PTGR2 IGLV1-44 ORC5 CALU
FAM20C SURF6 CNOT8 VIT MTA1 TRRAP CDC42EP3 PRP4K GALK2 SEMA6C MUC4 FOXN3 MTMR11 RBM6 DPF3 CDKN3 STAB1 TBC1D9 LRP5 SLC14A2 CRYBG1 ORAI3 PPM1D PGLS FBXO9
LHX1 FUCA2 CLDN1 RABGGTA TRIM8 MYO15A BRWD3 CHST7 STK17B MAN1A2 MT2A ECH1 TRAF2 CPSF6 TEX14 RACGAP1 FER1L4 NKAP BMPER SCARA3 POU4F3 CLDN7 LY96 HIVEP1 ATP1A1-AS1
SLCO1A2 ITGA3 BACH1 GPM6A UPK3B XCL2 CMBL DNER GPR26 EYA4 SMARCAL1 USP34 GRM1 NFKBIZ ZBTB7B RFX1 HOXB13 SPO11 ZFP36 NDST1 ACVR2A LHX2 EGLN1 CSAG1 ACSF3
ULK4 ESRRB RPA2 OLR1 RAB2A BAG2 IL12RB2 MYCBP2 ENPEP AMFR S100A7 ECT2 INTS6L MYO6 ZDHHC14 CSGALNACT1 KLHDC1 COL21A1 MTHFS ITPRIP LNX2 USP44 S100P FBXL5 BRI3
SPRED1 SPINT2 DIS3L NCF4 MAGEA9B MAGEA9 SIGLEC14 P2RY11 PPAN-P2RY11 ATG9B IGLV1-36 PATJ KIR2DS4 NDUFA12 CSF2RB IFNA7 NUF2 ZBTB4 ING2 RGCC SH3KBP1 TLE5 SPAG6 PI4K2B LSM2
SSBP1 TOB1 ZFYVE9 CHST8 RABGAP1L GPR62 ABCA6 EIF3H GPM6B MATN1 GFUS AKR1C1 ANXA2R SPINK2 ARHGAP29 PORCN PSMA6 RASSF7 SEC31A CSGALNACT2 DHPS ARHGAP17 TSPAN1 TRIP11 PTBP1
PIP5K1B ZFAND2A BAG4 PHLPP2 BTBD2 PIN4 DNAJB4 CEACAM3 ARHGAP24 DNAJC1 TRAF4 ANAPC5 PRKCA GPSM1 ABCA1 UPF1 FBXO31 DEFA4 NT5C3A ARHGAP9 DUSP1 PRKAR2A PER3 WBP1L ARID4A
TRBV19 ZNF23 ZIC3 INTS5 ZNF629 ZNF569 ZNF763 ZNF501 BMS1 DDX41 ANP32E PROP1 VCY VCY1B GBP3 SLC2A11 IL25 GPRC5A ZNF44 PDZK1IP1 AGA HK3 CACNA2D4 SRP9P1 SRP9
SCD SLC25A23 IGLV3-19 RHBDD1 LHFPL2 VMAC PPP1R8 MIR190A IRAK4 POLA1 LUM PTN IL10RA CERS1 P2RX2 RHBDL2 ZNF217 PAAF1 AMPH PPID CNRIP1 TNR STXBP2 MAPK7 POLR2A
TM9SF4 HNRNPD IDNK TRGV7 TRGV2 TRGV8 TRGV11 COMMD1 RMI1 TCIRG1 YTHDF2 CASP14 SYNCRIP ZNF45 SCLT1 TNIP1 FBXO21 CHAF1B APCS LEMD1 AOC3 KPNA6 BTBD18 SACM1L BIN1
TPK1 LTB ZCRB1 TPRG1L FMNL3 NFRKB BSN ICOSLG TFAP2A ZC3H18 SETX ITIH3 STK16 KAT2A TMOD1 RMDN3 SLC25A4 SIAH2 RXRB LINC02914 YIF1B ECT2L UNK MIRLET7A3 INTS10
IGHJ1 ZNRF1 OR8U1 IGHV3-15 TRAM1L1 DDX51 BORCS5 LOH12CR2 PAN3 COG8 POLE2 ITGA10 GEMIN4 RASA3 NELL2 GZMH NDST3 IGFBP7 PRAP1 DIDO1 PRDX4 AUTS2 THAP12 CUBN FEM1B
CABCOCO1 LRRC4C NAT9 B3GALNT1 ABCG1 FARP2 CD320 CACNG8 PRG1 SMG6 NFE2L3 IL21R MAD1L1 P4HA2 EIF4E3 WWC1 MRC2 CUL1 TET3 NSD1 CKS2 RSPO3 STK26 NUSAP1 ARHGAP19
NPM3 DUSP14 H1-3 TUBB ZC3H13 CDC42BPB CYTH1 NFKBID IGLC3 H1-6 WHRN BATF3 RHEBL1 ATG2B PRKD3 IER3 DMTF1 IGLV3-21 KHDRBS3 DUSP4 CEP85L KCNN1 THRAP3 ST7L SMARCC2
TBCB PLK4 NANS RMND1 IL15RA VAC14 GPC1 STX1A NDST2 ITSN1 FRA10AC1 HS3ST1 MASTL POU3F1 ZNF148 MIR187 GLCE GBX1 AKAP1 MAPK10 CNTFR TUBB1 SMAP1 RAB33A CYP51A1
FMNL2 REM2 SCML2 MLKL ENPP1 PRKCQ PLA2G2D SPRR1A GMIP IRAK3 EDA WLS BYSL PCTP TMEM176B FDFT1 PRKAA2 OTOF P2RX3 AEBP2 PIP4K2A F8A1 F8A2 SHISA2 PRRX2
PAPSS1 SIGLEC15 RAB40AL GALNT16 CDH15 ONECUT2 SPHKAP PIAS4 DACT3 ZNF280B HOXD11 CLCF1 IFITM1 UCN ABI3 POU3F4 ZNF32 CAVIN3 ZMYND10 ASMT SERPINB8 PITPNB JPT2 QRSL1 DDX11L8
DDX11 POFUT1 MAP4K1 MS4A8 NPM2 DYNC1I1 DVL3 MTF2 C1QA SUSD2 BCAS3 AXIN1 COX6B1 ACSL1 NKX1-1 PRX MYL12A GLI3 RPL23 CAV2 EIF5 CDC26 DCAF6 FUCA1 MTERF1
HELT WIPI2 HECW2 IPO7 ZNF350 CLU EPHA5 NR2C1 VANGL2 MAP3K9 HAUS3 GSTM5 RNF19B ARHGAP22 PKIG KRT84 NTRK1 TRAP1 HIVEP2 IFI30 SLC22A17 SLC6A4 NAT1 VSIR MS4A4A
IL27RA RNF115 NFKBIL1 KSR2 DHX32 SEMA4B TAAR1 GNAI3 SYT1 WNT5B LMLN COCH LFNG MAP3K8 IK NOP56 APOBEC3G PDS5A CBY3 BMP10 HOXB5 PRUNE1 CTDSPL DMRT2 PTGIR
UTF1 SLC46A2 PTPN7 RNF38 CLCN7 DUSP12 CSPG4 ZER1 USP40 TNFRSF10D RASEF DAAM2 VSIG4 TRIB3 MST1R SEMA4C MAD2L2 KLK10 COBLL1 IFNW1 KCNK5 ESM1 AQP1 ANKRD28 FAF1
LLGL1 MLC1 GLOD4 IL17RB EBI3 PLXND1 ANAPC11 ING3 NANOGP1 NIPBL CAPRIN1 EXT1 ACOX3 CCL1 FXYD1 SYCP3 IL26 KRT16 RNF144B TOX2 LECT2 FMN2 DUX4L8 CKAP5 KLB
CROCC ST18 SEPTIN2 MAN1A1 PEX14 CDK13 CENPC DPP7 PFKFB2 SNRNP40 TRPM5 PLAG1 SARNP CBX5 ROPN1 LAMB3 CPA3 DAAM1 CIBAR1 SRGAP1 NR1D1 IL17F NDUFC2 SNRPA1 CTIF
P2RY2 TSHB TPP1 CCR9 STK25 PLD1 MAP9 SOX14 RIT1 ORM2 MYLIP RIOX2 KCNA5 COX7B SESN1 BTLA NRF1 PXDN ANAPC1 SLA ZNF3 IGLV1-50 API5 RAD51D TIMM10
CCL4L2 CDK2AP1 SERBP1 DVL2 SCX CHPT1 AGK CREB3 TEN1 GRB10 DIAPH1 RNF32 L3MBTL1 DOCK4 NUDT1 PAF1 PEBP4 CYB5B CMTM5 CLCN6 IPO5 COX6C ZBTB7C CYP3A5 TANK
VCAN WNT4 RASSF3 HIGD1A MRC1 CDC27 RETREG1 PLIN3 RREB1 RGS19 TRIM15 UCKL1 CFP GAGE1 ENPP2 SIX1 HSD17B1 ATP11A TRIM10 UCK1 CA14 PTGDR2 ADGRG1 ECE1 INTU
PJA1 NID1 CTF1 PRSS21 CHUK LGALS12 ARID4B AP2M1 MREG MTUS1 OLFM4 TRIM26 TPD52 B3GNT3 RUBCNL CEPT1 ORAI2 PSMC6 DLX3 SGMS2 ACP4 JTB BCL7B GNG7 STK3
CSRP2 SMARCA5 NPPA ASPN HAND1 PDS5B ENOSF1 DOK4 HES4 DOCK9 KLF7 ALAS1 CTTN WIPF3 GAL3ST1 TAP2 AXIN2 HAL DERL3 SULF1 GSTO1 NEDD4L RYK SMARCD2 PIWIL1
CERS6 ATP6V0A1 HHIP ZFP64 ODF4 ZBTB2 MSRA INCA1 GFRA2 OSBP2 LIN52 UROS CTPS2 CUEDC2 LRPPRC HOXD8 GPANK1 LIN37 RIMS2 AUH FGF12 TUBB4B SUOX ANKRD55 LCP1
ATG16L2 ACOT7 JADE1 FIGLA MTMR6 FOXD2 HTR3A PHF1 EIF4EBP2 ALG1 DEXI PNMA1 MYSM1 NSUN5 RDH11 RHBDD2 UVRAG PACSIN2 NOCT SERINC5 AOX1 MAPK11 MAGOHB FOXR1 HSD17B12
TFDP2 PALLD UNC13D CYP2S1 RNF20 SLC14A1 ABCB5 WFS1 KMT5B ZEB2 PLAAT4 SAFB KIF22 CTCFL GCAT ATP9A MSMB ACKR5 TCERG1L NHLH2 PTPMT1 DDN CLNK MAPKAP1 HMSD
GIGYF1 TMBIM4 MACROD2 NFATC4 PNO1 ENTREP2 NKX2-4 TEX101 ZNF165 NIN WSB1 HSD17B10 MAPK4 SULT1A2 RCE1 STEAP1 CRTC1 TUBA1C NBPF1 GOLGA1 SFPQ LILRB2 SMARCD3 ADAR RALGPS1
RPA3 ILF3 SCGB1A1 CPSF1 DMPK TUBA1B E2F1 KCP HYDIN SESN3 FBXO5 EGF EBP SLTM MXD1 PPP2R3A SLC38A5 HES1 GBP2 GBX2 SAMD11 EHD1 DCTN1 PMS1 CDH9
TPGS2 SAMM50 IRAK2 CABS1 DPP8 CNTLN NPW CDC42EP5 E4F1 SYN2 EFCAB6 CNTN1 MASP2 CXCL2 DDC SCRIB DNASE2 OLIG2 PDGFA NOL12 DOCK5 ADO NOM1 TJP1 CPNE7
DOCK2 WARS2 SLC26A11 NTS GIPC1 PTPRB EPB41L3 FXYD6 ARL14 XCL1 OR5K2 NUP188 RUSC2 IGHV6-1 CMIP HSD17B4 SERPINA5 LRBA EHMT2 CXCL6 FLCN ARHGAP4 MSR1 SRSF9 TAC4
NLN NR4A2 OFD1 SIK2 PCLO PPM1E OPTC UBE2I MBTD1 RALGDS NTF3 KIR2DL4 EVI2B MAFG KIF3B PRELP HOOK1 PARP11 CCDC27 USH2A GPR19 CLEC2A SLC12A9 RASSF10 MYOCD
ABCG4 APOC1 SLCO2A1 MBD3 CTDSP2 HEXD THBS2 STIM2 SRRM2 GRIK4 PYGB HES7 SV2B DDR2 XPO7 C9orf78 GRIK2 SPIDR FAM133B ADGRV1 PRDM14 HIP1R BMPR1A GSTM3 AASS
APOBEC3B PPP4R1 ABHD14A MRPL37 TFAP2C RAET1E KCNN4 FRG1BP PCM1 AGAP1 KPNA2 BLM ROMO1 MAFF MGST2 CNOT9 TIAM2 NKX3-1 UBR5 SLC5A8 KPNA1 HRC ERAP2 RFXAP GJA4
IDS NINL ATP5F1A NAGA SERPINA2 ENTPD1 PLOD2 THUMPD1 RBM26 KRT222 PARD3B QDPR CDSN PAWR ZNF287 HIF3A ESPN PTPRN2 ST3GAL6 PTGER4 NOX5 TFEC PGM2 GPS2 NUDT9
UBE4A ITGB5 PRMT7 WNT2 FABP5 PLCB2 PYGM XPO5 FCER1G DPAGT1 CCL7 CD101 OTX1 ADD3 CAPN1 TGIF2 EMC3 AP3D1 DIAPH2 SNX2 SLC7A5 GIMAP2 SCNN1G OXA1L NALF2
TAPBP TCF7 BAGE3 SNED1 CCL24 DIRAS3 FGA EXOC2 NUB1 PRKD2 ZNF365 STN1 ATAD3B ATP1A1 HOPX KREMEN2 ZNF266 CHRDL2 RXRG MYCT1 YIPF2 PRKACB ACTL6A HES5 TEAD2
ABCF2 SNRPN TOPORS C6orf89 INHBE HTATSF1 FTCD GRAP H1-1 GABARAPL2 LRRC17 KLF9 IGIP IMMT NSMF SYN3 PIN1 PMPCB MTA3 COPS3 CLEC4M ADD2 GH2 ALG10 PARP8
AFF2 GNL3L POU4F1 SSB UBA7 ADAM19 HGFAC GIT2 RGS3 BUD23 SP110 RASGEF1B ADGRF1 NCKAP5 SLC23A1 PAGR1 TFR2 SYNJ1 HSPE1 PTH1R KLF5 PPP2R5A RBCK1 PPP2R1B RALB
PLAC1 CFD CCNJ HDGF BORA SERPINF1 FGF17 MON2 CACNB4 DUSP10 CXCR6 STX16 KNTC1 RAP2A BTBD3 MCM8 EPS8 ARAP2 CNOT1 PSMB2 CD8B2 RACK1 GMPR ATP5PF NR2E1
BUB3 CLPS TARBP1 NCOA3 ZNF296 CYP17A1 PCDH1 RUNDC3B NDN MAP6 CLC NHLH1 FAM50A GPR12 ILDR1 PNPT1 THBS4 FAM3A DLGAP5 CDH7 ATG4B PURB PAX3 SFMBT2 EIF2AK2
CDC16 CMAS RIPK3 SHC1 PTGDR TAGAP RAD54L AK1 ELMO1 ABCB8 THBS3 FZD10 GRM5 FADS2 KAT7 NFATC3 PNPLA6 IGF2BP3 CDK5R2 NXF2B NXF2 NR2F1 NKD1 CCNT2 TRIP12
TOR1AIP1 DSCR8 TRPC6 PBX4 CNOT7 EYA3 SIX2 GGT7 DDX3Y SFN ASS1 NR2F6 LLGL2 BFSP2 ARIH2 AMY2A UCHL1 WDR83 HAGH TREH S1PR5 HNRNPH3 MCM6 NHERF2 DBP
TUBG1 RECQL4 AK5 DDX5 URGCP RER1 MEX3D BTG1 CDK5R1 KRT75 KLHL20 SLC6A15 KRT8 NAIP ATP5F1B MNAT1 PLCD1 RUVBL2 ING4 WNT6 TNFAIP8 MTO1 IL12B IFI27 SHKBP1
XDH CECR2 PLAAT5 TAS1R1 NAV1 EPHA1 PRDM11 GNAI2 NADK MAD2L1 PLK3 RPL38 OAS1 SEC61A1 C1S SKAP2 MIR98 LDHAL6B NTAN1 MEAF6 CMPK1 BAP1 CYP26B1 CRTC2 ARL5C
PSME4 RIC1 NCAPG ZNF410 SPTB LRCH4 IL6ST HVCN1 LIN7A LCT DAB2 NR6A1 CA4 SEZ6L APEH RALBP1 ABCB7 PIGY FAM3C COX5A TLL2 NELL1 BMAL2 WDR35 ANXA11
KMT5A PPIE GCOM1 PPP6R2 LTB4R CDK19 DACH2 ETHE1 CYBB IL10RB UBE2Q1 ZNF692 PELO ASF1A PSMB3 FLNA TNFRSF10C TAGLN2 DSC1 MPZ WWTR1 ATP6AP1 KIF21B GAST LIN9
PRIM1 FUT8 BIN3 PANX1 BMP8B RYR3 RLIM TYROBP GNG2 ATP9B BMPR1B CBR1 TENM4 ALDOC CHURC1 SEPTIN8 DLX5 ADAMTS9 ST3GAL4 PPIB TRPM4 DUSP8 PARP15 NRG2 GPER1
XKR4 ERBB4 AK3 KLK6 ZFP91 MKRN2 CENPK TUBGCP4 NCF2 ARF1 PRKCB EED XRN2 MMAB BCAS1 PRDX1 NOL9 SEPTIN1 TNFRSF12A TPR HYAL3 EIF4B NCR2 PTAFR MIR363
MPHOSPH6 MPP1 PALS2 CCAR2 RAP1B RHOD COASY RAB20 RORA PDE8A PTPN4 HBS1L FLT3LG IL5RA LGMN RHEB BABAM2 INTS11 LRP1B OIP5 MARK3 GIMAP5 DUX4L6 IGLL1 NEIL1
YIPF1 HDAC7 PTCRA
